Regulatory T(Treg) cell, Pancreas, Pancreatic adenocarcinoma
Homo sapiens, CellMarker 2.0

Cell Ontology: CL:0000815
Papers: Tumor Microbiome Diversity and Composition Influence Pancreatic Cancer Outcomes. Cell 2019 (PMID 31398337)
Tissue: Pancreas
Condition: Pancreatic adenocarcinoma

Marker genes (4):
- CD3: experiment (PMID 31398337)
- CD8A (CD8 subunit alpha): reported as CD8; experiment (PMID 31398337)
- FOXP3 (forkhead box P3): experiment (PMID 31398337)
- Granzyme B: experiment (PMID 31398337)
